# RECOMBINANT INTERLEUKIN-3

Organism: Homo sapiens
Source: Harmonizome dataset DGIdb Drug Targets 2026
Set type: drug
Association: protein-drug associations by data aggregation and curation
Measurement: association by data aggregation

Genes (9):
ALOX5AP, EIF2AK2, IL5, IL3RA, TAC1, CA2, NRG1, CSF2, ABCB1

Link: https://dgidb.org/results?searchType=drug&searchTerms=RECOMBINANT INTERLEUKIN-3
